Hypogonadism isolated hypogonadotropic
Homo sapiens, Enrichr library Rare Diseases GeneRIF Gene Lists

Set type: genes associated with a disease
Resource: https://www.ncbi.nlm.nih.gov/gene/about-generif

Genes (24):
- NKX2-1 (NK2 homeobox 1)
- NR5A1 (nuclear receptor subfamily 5 group A member 1)
- PROK2 (prokineticin 2)
- FGFR1 (fibroblast growth factor receptor 1)
- TAC3 (tachykinin precursor 3)
- TACR3 (tachykinin receptor 3)
- NR0B1 (nuclear receptor subfamily 0 group B member 1)
- CHD7 (chromodomain helicase DNA binding protein 7)
- KISS1 (KiSS-1 metastasis suppressor)
- TUBB3 (tubulin beta 3 class III)
- SOX10 (SRY-box transcription factor 10)
- NDN (necdin, MAGE family member)
- GNRHR (gonadotropin releasing hormone receptor)
- POLR3B (RNA polymerase III subunit B)
- KLB (klotho beta)
- GNRH1 (gonadotropin releasing hormone 1)
- KISS1R (KISS1 receptor)
- NSMF (NMDA receptor synaptonuclear signaling and neuronal migration factor)
- PTTG1 (PTTG1 regulator of sister chromatid separation, securin)
- PROKR2 (prokineticin receptor 2)
- PROP1 (PROP paired-like homeobox 1)
- ANOS1 (anosmin 1)
- NPY1R (neuropeptide Y receptor Y1)
- FGF8 (fibroblast growth factor 8)
